# MARK3

Organism: Homo sapiens
Source: Harmonizome dataset KEA Substrates of Kinases
Set type: kinase
Association: substrate-kinase associations from low-throughput or high-throughput phosphoproteomics data
Measurement: association by data aggregation

MAP/microtubule affinity-regulating kinase 3. The protein encoded by this gene is activated by phosphorylation and in turn is involved in the phosphorylation of tau proteins MAP2 and MAP4. Several transcript variants encoding different isoforms have been found for this gene. [provided by RefSeq, Oct 2011] (NCBI Entrez Gene Database, 4140)

Genes (10):
CDC25C, CRTC2, KSR1, KSR2, MARK3, MITF, PPP1R2, PRKCQ, STK10, YWHAZ

Link: http://www.ncbi.nlm.nih.gov/gene/4140
